population fitness variant WBPhenotype:0002118
Caenorhabditis elegans, WormEnrichr library Phenotypes WormBase 2018

Set type: genes associated with a phenotype

Genes (42):
aph-1, bet-1, cgh-1, egl-18, fbf-1, fbf-2, gld-1, glp-1, hmp-2, hus-1, ikb-1, lag-1, let-92, lin-35, lin-44, mab-5, mel-26, mig-5, mom-2, nath-10, par-1, par-3, par-6, pdi-2, pos-1,
puf-8, R05D3.8, rab-5, rab-7, rbpl-1, rfp-1, sel-8, sem-5, set-16, smo-1, sup-17, sur-2, sur-6, vps-18, W03C9.5, xpa-1, xpg-1
